Organism: Homo sapiens
Source: Human Phenotype Ontology gene annotations

Genes with this phenotype in their diseases (2):
- MYOT (myotilin): Distal myotilinopathy (ORPHA:98911, frequent)
- SLC9A6 (solute carrier family 9 member A6): Christianson syndrome (OMIM:300243)

Phenotype: Loss of ability to walk in first decade
Identifier: HP:0006794
Parent terms: is a Loss of ambulation
